double-strand break repair via single-strand annealing
Danio rerio, ZFIN single-gene phenotypes, by affected structure or process

Repair of a DSB made between two repeated sequences oriented in the same direction occurs primarily by the single strand annealing pathway. The ends of the break are processed by a 5' to 3' exonuclease, exposing complementary single-strand regions of the direct repeats that can anneal, resulting in a deletion of the unique DNA between the direct repeats.

Identifier: GO:0045002
Parent terms: is a double-strand break repair
Aspect: biological process

Genes whose perturbation gives this phenotype (3):
- lig4 (DNA ligase 4): (decreased frequency) WT + MO1-lig4 ZDB-PUB-121010-28
- rad52 (RAD52 homolog, DNA repair protein): (decreased frequency) WT + MO1-rad52 ZDB-PUB-121010-28
- tp53 (tumor protein p53): (decreased frequency) WT + MO6-tp53 ZDB-PUB-150224-18; (increased frequency) tp53<zdf1/zdf1> ZDB-PUB-150224-18; (increased frequency) WT + MO4-tp53 ZDB-PUB-150224-18
